immunodeficiency 55
Xenopus tropicalis, Alliance of Genome Resources disease annotations

A combined immunodeficiency characterized by intrauterine growth retardation and a defect in DNA replication causing impaired immune cell differentiation in the bone marrow resulting in natural killer cell deficiency and chronic neutropenia that has material basis in homozygous or compound heterozygous mutation in the GINS1 gene on chromosome 20p11.21.

Identifier: DOID:0111993
Synonyms: combined immunodeficiency due to GINS1 deficiency; IMD55
Parent terms: is a autosomal recessive disease; is a combined immunodeficiency
Evidence codes: IEA electronic annotation

Associated genes (1):
- gins1 (GINS complex subunit 1 (Psf1 homolog)): implicated via orthology, IEA based on GINS1 (Hsa)
